drinking behavior
Mus musculus, Gene Ontology annotations

The specific behavior of an organism relating to the intake of liquids, especially water.

Identifier: GO:0042756
Synonyms: drinking behaviour
Parent terms: is a feeding behavior
Child terms with annotated genes: angiotensin-mediated drinking behavior (3)
Aspect: biological process
Evidence codes: IDA direct assay; IEA electronic annotation; IGI genetic interaction; IMP mutant phenotype; ISO sequence orthology; ISS sequence or structural similarity

Genes annotated directly (10):
- Agt (angiotensinogen): acts upstream of or within, IMP PMID:9852267
- Agtr1a (angiotensin II receptor, type 1a): acts upstream of or within, IGI with Agtr1b PMID:10880053; IMP PMID:10880053; IMP PMID:12167595 | involved in, ISO; IEA
- Agtr1b (angiotensin II receptor, type 1b): acts upstream of or within, IGI with Agtr1a PMID:10880053; IMP PMID:10880053 | involved in, IEA
- Apln (apelin): involved in, ISS; ISO; IEA
- Cyp11b2 (cytochrome P450, family 11, subfamily b, polypeptide 2): acts upstream of or within, IMP PMID:16118390
- En1 (engrailed 1): involved in, IMP PMID:17267560
- Mmp17 (matrix metallopeptidase 17): acts upstream of or within, IMP PMID:25348153
- Ren1 (renin 1 structural): acts upstream of or within, IMP PMID:10617578
- Slc24a4 (solute carrier family 24 (sodium/potassium/calcium exchanger), member 4): acts upstream of, IMP PMID:25096581
- Tmem63b (transmembrane protein 63b): involved in, IDA PMID:38172113; IDA PMID:40107268

Genes annotated directly: involved in, ISO; IEA (9):
- Cartpt (CART prepropeptide)
- Drd2 (dopamine receptor D2)
- Hcrt (hypocretin)
- Npy (neuropeptide Y)
- Oxt (oxytocin)
- Penk (preproenkephalin)
- Pnoc (prepronociceptin)
- Tacr3 (tachykinin receptor 3)
- Ucn (urocortin)

Genes annotated directly: involved in, ISO (5):
Gal Pmch Htr1b Hrh3 Ar

Further genes annotated to more specific terms (2):
- Ace2 (angiotensin converting enzyme 2)
- Tacr1 (tachykinin receptor 1)
